# tRNA modification

Organism: Arabidopsis thaliana
Source: Gene Ontology annotations
Aspect: biological process
Evidence codes: IBA biological aspect of ancestor; IDA direct assay; IEA electronic annotation; IMP mutant phenotype; ISS sequence or structural similarity; TAS traceable author statement

The covalent alteration of one or more nucleotides within a tRNA molecule to produce a tRNA molecule with a sequence that differs from that coded genetically.

Genes annotated directly (17):
- ABO1 (IKI3 family protein): acts upstream of or within, IMP PMID:20836892
- AT1G01760 (denosine deaminases acting on tRNA): involved in, IMP PMID:23355609
- AT2G31580 (tRNAHis guanylyltransferase): involved in, TAS PMID:20660484; IEA
- AT2G32320 (tRNAHis guanylyltransferase): involved in, TAS PMID:20660484; IEA
- AT2G41750 (DTW domain-containing protein): acts upstream of or within, IDA PMID:33253256 | involved in, IEA
- AT3G02320 (N2,N2-dimethylguanosine tRNA methyltransferase): acts upstream of or within, IDA PMID:33253256 | involved in, IEA
- AT3G56330 (N2,N2-dimethylguanosine tRNA methyltransferase): acts upstream of or within, ISS PMID:33253256
- AT5G12410 (THUMP domain-containing protein): involved in, IEA; IBA
- AT5G15810 (tRNA (guanine(26)-N(2))-dimethyltransferase): acts upstream of or within, IDA PMID:33253256 | involved in, IEA
- AT5G24840 (tRNA (guanine-N-7) methyltransferase): involved in, IEA; ISS
- AT5G54880 (DTW domain-containing protein): acts upstream of or within, ISS PMID:33253256 | involved in, IEA
- DRL1: acts upstream of or within, IMP PMID:20836892
- emb2191 (Cytidine/deoxycytidylate deaminase family protein): involved in, IMP PMID:25315605
- EMB2820 (Cytidine/deoxycytidylate deaminase family protein): involved in, IMP PMID:25315605
- TRM10: acts upstream of or within, IMP PMID:20836892
- TRM11: acts upstream of or within, IMP PMID:20836892
- TRM82 (Transducin/WD40 repeat-like superfamily protein): acts upstream of or within, IMP PMID:20836892

Genes annotated directly: involved in, IEA (8):
- AT1G03687 (DTW domain-containing protein)
- AT1G09290 (uncharacterized protein)
- AT1G36310 (S-adenosyl-L-methionine-dependent methyltransferases superfamily protein)
- AT1G72090 (Methylthiotransferase)
- AT1G78010 (tRNA modification GTPase)
- AT4G04670 (Met-10+ like family protein / kelch repeat-containing protein)
- AT4G36390 (Methylthiotransferase)
- AT5G17660 (tRNA (guanine-N-7) methyltransferase)

Genes annotated directly: involved in, IBA (10):
- AT2G18410 (elongator complex protein)
- IPT1 (isopentenyltransferase 1)
- IPT2 (tRNAisopentenyltransferase 2)
- IPT3 (isopentenyltransferase 3)
- IPT4 (isopentenyltransferase 4)
- IPT5 (isopentenyltransferase 5)
- IPT6 (isopentenyltransferase 6)
- IPT7 (isopentenyltransferase 7)
- IPT8 (ATP/ADP isopentenyltransferase)
- IPT9 (isopentenyltransferase 9)

Further genes annotated to more specific terms (47):
- AT5G67220 (FMN-linked oxidoreductases superfamily protein)
- AT4G17610 (tRNA/rRNA methyltransferase (SpoU) family protein)
- AT4G38890 (FMN-linked oxidoreductases superfamily protein)
- AT1G76120 (Pseudouridine synthase family protein)
- ROL5 (repressor of lrx1)
- AT4G35910 (Adenine nucleotide alpha hydrolases-like superfamily protein)
- CNX5 (co-factor for nitrate, reductase and xanthine dehydrogenase 5)
- GCP1 (glycoprotease 1)
- AT2G13440 (glucose-inhibited division family A protein)
- AT4G22720 (Actin-like ATPase superfamily protein)
- AT3G49640 (Aldolase-type TIM barrel family protein)
- AT2G45730 (eukaryotic initiation factor 3 gamma subunit family protein)
- ELP6 (elongator protein 6)
- AT3G55160 (thyroid adenoma-associated-like protein)
- AT2G40570 (initiator tRNA phosphoribosyl transferase family protein)
- TADA (tRNA arginine adenosine deaminase)
- AT2G39670 (Radical SAM superfamily protein)
- AT2G45695 (Ubiquitin related modifier 1)
- AT1G20410 (Pseudouridine synthase family protein)
- RDH2 (rhodanese homologue 2)
- AT4G40000 (S-adenosyl-L-methionine-dependent methyltransferases superfamily protein)
- AT5G01230 (S-adenosyl-L-methionine-dependent methyltransferases superfamily protein)
- AT5G35400 (Pseudouridine synthase family protein)
- ELO3 (radical SAM domain-containing protein / GCN5-related N-acetyltransferase (GNAT) family protein)
- MST1 (mercaptopyruvate sulfurtransferase 1)
- RSY3 (Adenine nucleotide alpha hydrolases-like superfamily protein)
- AT3G56120 (S-adenosyl-L-methionine-dependent methyltransferases superfamily protein)
- AT3G57940 (GNAT acetyltransferase (DUF699))
- pde194 (formyltransferase)
- AT4G01880 (methyltransferase)
- AT3G63510 (FMN-linked oxidoreductases superfamily protein)
- AT1G60230 (Radical SAM superfamily protein)
- TRM9
- AT5G60590 (DHBP synthase RibB-like alpha/beta domain-containing protein)
- ELP2 (elongator protein 2)
- AT2G22400 (S-adenosyl-L-methionine-dependent methyltransferases superfamily protein)
- ELO1 (Paxneb protein-like protein)
- AT1G10490 (GNAT acetyltransferase (DUF699))
- AT2G30320 (Pseudouridine synthase family protein)
- AT1G75200 (flavodoxin family protein / radical SAM domain-containing protein)
- AT3G61113 (Ubiquitin related modifier 1)
- AT5G15390 (tRNA/rRNA methyltransferase (SpoU) family protein)
- AT4G27340 (Met-10+ like family protein)
- AT1G76170 (2-thiocytidine tRNA biosynthesis protein, TtcA)
- AT5G14600 (S-adenosyl-L-methionine-dependent methyltransferases superfamily protein)
- AT3G19630 (Radical SAM superfamily protein)
- AT5G47970 (Aldolase-type TIM barrel family protein)

Identifier: GO:0006400
Parent terms: is a tRNA processing; is a RNA modification
Child terms with annotated genes: tRNA wobble base modification (24); tRNA dihydrouridine synthesis (5); tRNA threonylcarbamoyladenosine modification (3); charged-tRNA amino acid modification (2); tRNA methylation (22); tRNA pseudouridine synthesis (4); wybutosine biosynthetic process (2); tRNA thio-modification (8); tRNA methylthiolation (2); tRNA acetylation (2); mitochondrial tRNA modification (3)
